microRNA: hsa-miR-20a-5p
Species: Homo sapiens
Database: ENCORI (starBase), predicted sites supported by Argonaute CLIP-seq

Targets (2706):
AAK1, AAMP, AASDHPPT, ABCA1, ABCC5, ABCE1, ABHD13, ABHD14B, ABHD2, ABHD5, ABI2, ABL1, ABL2, ABT1, AC012184.2, AC015813.2, AC026464.6, AC073612.1, AC074143.1, AC087721.2, AC093155.3, AC093884.1, AC118553.2, AC124312.1, AC244197.3,
ACADM, ACADSB, ACAP2, ACBD5, ACD, ACER3, ACIN1, ACOX1, ACP1, ACSL4, ACTR1A, ACTR2, ACVR1B, ACVR2B, ACVRL1, ADAM19, ADAM9, ADAMTS1, ADAMTS5, ADAR, ADARB1, ADAT2, ADD1, ADGRD1, ADGRF5,
ADGRL2, ADI1, ADIPOR1, ADIPOR2, ADO, AEBP2, AEN, AFDN, AFF1, AFF3, AFF4, AFG2A, AFP, AGFG1, AGFG2, AGO1, AGO2, AGPAT3, AGTPBP1, AHCTF1, AHCYL2, AHNAK, AHRR, AIDA, AK4,
AKAP11, AKAP13, AKAP5, AKAP9, AKIRIN1, AKR7A2, AKTIP, AL035461.3, AL121758.1, AL135905.2, AL139011.2, AL139300.1, AL163636.1, AL445524.2, AL445685.3, ALDH1A3, ALDH9A1, ALG13, ALG2, ALG6, ALPK3, ALPP, AMD1, AMER2, AMMECR1,
AMPD2, AMPD3, ANAPC11, ANGEL2, ANKFY1, ANKH, ANKIB1, ANKRA2, ANKRD1, ANKRD11, ANKRD12, ANKRD13C, ANKRD17, ANKRD29, ANKRD33B, ANKRD34A, ANKRD40, ANKRD50, ANKRD52, ANKRD9, ANKS1A, ANLN, ANO5, ANO6, ANXA2,
AP001273.2, AP001931.2, AP002990.1, AP1G1, AP1S1, AP1S2, AP1S3, AP2B1, AP3D1, AP4S1, AP5B1, AP5M1, AP5S1, APBB2, APBB3, APCDD1, APEX2, API5, APLN, APOOL, APP, APPBP2, APPL1, AQP3, AQP4,
ARCN1, AREL1, ARF1, ARF5, ARF6, ARFGEF3, ARHGAP1, ARHGAP12, ARHGAP18, ARHGAP29, ARHGAP35, ARHGAP42, ARHGAP5, ARHGEF11, ARHGEF18, ARHGEF3, ARID4A, ARID4B, ARIH2, ARL1, ARL13B, ARL4A, ARL4C, ARL5A, ARL6IP5,
ARL8A, ARLN, ARMC8, ARMCX1, ARMH3, ARNT2, ARPP19, ARRDC1, ARSB, ARSJ, ASAP2, ASB1, ASB7, ASF1A, ASPH, ASXL2, ATAD2, ATAD2B, ATE1, ATF2, ATF5, ATF6, ATG101, ATG12, ATG14,
ATG16L1, ATG2A, ATG2B, ATG5, ATL3, ATP11A, ATP13A3, ATP1B1, ATP1B3, ATP2A2, ATP2B1, ATP2B2, ATP2B4, ATP6V0B, ATP6V0E1, ATP6V1B2, ATP6V1D, ATP6V1G1, ATP8B1, ATPAF1, ATRAID, ATXN1, ATXN1L, ATXN3, ATXN7,
AVL9, AXL, AZIN1, B2M, B4GALT5, B4GAT1, BACH1, BAG1, BAHD1, BAMBI, BAZ2A, BBIP1, BBX, BCAS2, BCAT1, BCL10, BCL11B, BCL2L1, BCL2L11, BCL2L2, BCL7B, BCL9L, BCLAF1, BCOR, BECN1,
BET1, BFAR, BHLHE41, BICC1, BICD2, BID, BLNK, BLOC1S3, BLOC1S5-TXNDC5, BMAL2, BMP2, BMP2K, BMP6, BMPR2, BNC2, BNIP2, BNIP3L, BOD1L1, BPNT2, BRD1, BRI3BP, BRMS1L, BRWD1, BSCL2, BTAF1,
BTBD1, BTBD10, BTBD3, BTBD7, BTF3, BTG1, BTG2, BTG3, BTN3A1, BUB1, BUD23, BZW1, C11orf58, C11orf71, C12orf75, C18orf32, C19orf12, C19orf47, C2CD2, C2orf69, C3orf38, C3orf52, C5orf22, C5orf24, C6orf120,
C6orf141, C6orf62, C9orf40, CA12, CAAP1, CAB39, CABLES1, CACNA1E, CACNA2D1, CACUL1, CADM2, CALCOCO2, CALD1, CALM1, CALU, CAMK2D, CAMK2N2, CAMLG, CAMSAP2, CAMTA1, CAMTA2, CANX, CAPN15, CAPN2, CAPN7,
CAPRIN1, CAPRIN2, CAPZA2, CARD8, CARHSP1, CARNMT1, CASP2, CASP3, CASP7, CASP8, CAV1, CAV2, CAVIN2, CBFB, CBL, CBR4, CBX1, CBX2, CBX5, CBX8, CCDC137, CCDC14, CCDC186, CCDC50, CCDC6,
CCDC71L, CCDC86, CCDC88A, CCDC93, CCN2, CCND1, CCND2, CCNE2, CCNF, CCNG2, CCNI, CCNJ, CCNT2, CCP110, CCPG1, CCS, CCSAP, CCSER2, CCT2, CD109, CD164, CD200R1, CD274, CD2AP, CD46,
CD59, CD69, CDC123, CDC23, CDC25A, CDC27, CDC37L1, CDC40, CDC42BPA, CDC42BPB, CDC42SE1, CDC42SE2, CDC50A, CDC5L, CDC73, CDCA4, CDCA7, CDH1, CDIN1, CDK17, CDK2AP1, CDK2AP2, CDK6, CDK8, CDKN1A,
CDS2, CDT1, CDYL2, CEACAM1, CEBPB, CEBPD, CEBPZOS, CELF1, CELF2, CELSR2, CELSR3, CEMIP, CEMIP2, CENPF, CENPQ, CEP120, CEP164, CEP170, CEP192, CEP350, CEP43, CEP44, CEP57, CEP97, CERCAM,
CERK, CERS2, CERS6, CETN3, CFL2, CGA, CGNL1, CHAF1A, CHD1, CHD2, CHD4, CHD5, CHD6, CHD9, CHIC1, CHML, CHMP3, CHRAC1, CHRM2, CHSY1, CHTOP, CHURC1, CIAPIN1, CIB2, CIC,
CILK1, CIP2A, CIRBP, CIT, CITED2, CKAP2, CKAP4, CKAP5, CLASP1, CLDN11, CLDN12, CLDND1, CLIC4, CLIP4, CLOCK, CLPX, CLSTN1, CLUH, CMKLR1, CMPK1, CMTM4, CMTM6, CMTR2, CNEP1R1, CNNM4,
CNOT1, CNOT12, CNOT4, CNOT6, CNOT6L, CNOT7, CNOT8, CNR1, COA5, COG3, COG8, COIL, COL1A1, COL1A2, COL4A2, COMMD3, COMMD6, COPS2, COPS8, COQ10B, COQ2, COQ7, CORIN, CORO1C, COX11,
COX20, COX7A2L, CPEB2, CPEB3, CPEB4, CPNE1, CPOX, CPPED1, CPS1, CPSF2, CPSF6, CRCP, CREB1, CREB3L2, CREB5, CREBBP, CREBL2, CREBRF, CRIM1, CRK, CRLS1, CROT, CRTC3, CRY2, CRYBG1,
CRYBG3, CSDE1, CSF1, CSGALNACT1, CSNK1A1, CSNK1G3, CSNK2A1, CSRNP1, CSRNP3, CSTF2T, CTCF, CTDSPL, CTDSPL2, CTNNA1, CTNND1, CTSA, CTSB, CTSS, CTTNBP2, CUL1, CUL3, CX3CL1, CXCL6, CXCL8, CYB561D1,
CYB5B, CYB5R5, CYBRD1, CYLD, CYP20A1, CYP26B1, CYP7B1, CYTIP, DAB2, DARS1, DAZAP2, DBN1, DBT, DCAF8, DCBLD2, DCK, DCP2, DCTN5, DCTN6, DCUN1D3, DCUN1D4, DDAH1, DDHD1, DDHD2, DDI2,
DDIAS, DDOST, DDX17, DDX19A, DDX20, DDX21, DDX3X, DDX5, DDX6, DEDD, DEF8, DEK, DENND10, DENND11, DENND1A, DENND4A, DENND5A, DENND5B, DENND6A, DEPDC1, DERL1, DERL2, DESI2, DGKE, DGKQ,
DHCR24, DHDDS, DHTKD1, DHX33, DICER1, DIDO1, DIP2B, DIP2C, DLC1, DLG2, DLGAP1, DMD, DMRTA2, DMTF1, DMWD, DMXL1, DNAJB6, DNAJB9, DNAJC10, DNAJC27, DNAJC5, DNASE2, DNM1L, DNM3, DNMT3B,
DNPH1, DOCK4, DOCK5, DOCK9, DORIP1, DPH1, DPH6, DPP8, DPP9, DPY19L1, DPY19L4, DPYSL2, DSEL, DSN1, DSP, DST, DSTYK, DUSP16, DUSP2, DUSP22, DUSP3, DUSP4, DUSP6, DYM, DYNC1LI2,
DYNLRB1, DYNLT1, DYRK1A, DYRK2, E2F1, E2F2, E2F3, E2F5, E2F6, ECE1, ECI2, EDA2R, EDEM1, EEA1, EEF1G, EEF2, EEF2K, EEIG1, EFCAB14, EFNA1, EFNA3, EFNB1, EFNB2, EFR3A, EGFR,
EGLN1, EGLN3, EGR3, EHD3, EID2B, EIF2AK2, EIF2S1, EIF4A2, EIF4E2, EIF4EBP2, EIF4G2, EIF4G3, EIF4H, EIF5, EIF5A2, EIF5B, ELAVL2, ELK3, ELK4, ELMO1, ELOA, ELOVL6, EMC10, EMCN, EML1,
EMSY, ENAH, ENC1, ENO1, ENO2, ENPP5, ENSA, ENTPD4, ENTPD5, ENTPD7, EP300, EPAS1, EPDR1, EPHA4, EPHA5, EPHA7, EPHB4, EPM2AIP1, EPRS1, EPS15L1, ERAP1, ERBB3, ERBIN, ERC1, EREG,
ERGIC2, ERH, ERI1, ERLIN2, ERO1A, ESR1, ESYT1, ETF1, ETNK1, ETS1, ETV1, EXOSC3, EXPH5, EXTL3, EYA4, EZH1, EZH2, F11R, F2R, F2RL1, F3, FAAP24, FADS1, FAF2, FAM107A,
FAM107B, FAM110B, FAM117A, FAM135A, FAM13A, FAM13B, FAM168A, FAM169A, FAM177A1, FAM199X, FAM219B, FAM222B, FAM3A, FAM3C, FAM53B, FAM8A1, FAM91A1, FAS, FASTK, FASTKD2, FASTKD3, FAT4, FBH1, FBLIM1, FBLN1,
FBN1, FBN2, FBXL3, FBXL5, FBXO10, FBXO21, FBXO28, FBXO31, FBXO9, FBXW11, FBXW2, FCF1, FCHO2, FCHSD2, FCMR, FCRLA, FECH, FEM1B, FEM1C, FERMT2, FEZ2, FGA, FGD4, FGFR1, FHIP2A,
FHIP2B, FICD, FIGN, FIGNL1, FITM2, FJX1, FKBP14, FKBP1A, FKTN, FLOT2, FLRT2, FMNL2, FMNL3, FN1, FN3KRP, FNBP1L, FNBP4, FNDC3A, FNDC3B, FOLR1, FOSL1, FOSL2, FOXA1, FOXC1, FOXD1,
FOXF1, FOXF2, FOXG1, FOXJ2, FOXJ3, FOXK1, FOXK2, FOXN3, FOXO1, FOXP1, FOXP4, FOXQ1, FOXRED2, FRAT2, FRMD4A, FRMD6, FRS2, FRY, FRYL, FSTL1, FUBP1, FUCA2, FURIN, FXR1, FYCO1,
FYRD1, FZD2, FZD3, FZD4, FZD5, FZD6, FZD7, G3BP1, GAB1, GABPB1, GABPB2, GABRA1, GABRA4, GAK, GALNT2, GALNT4, GAN, GAP43, GARS1, GATA3, GATA6, GATAD1, GATD1, GBF1, GBP3,
GCA, GCC2, GCNT2, GCNT4, GDF11, GEMIN4, GEN1, GGT7, GID4, GID8, GIGYF1, GIGYF2, GIMAP8, GINM1, GINS1, GINS4, GIPC2, GIT2, GJA1, GK, GK5, GKAP1, GLCE, GLO1, GLRA3,
GLRX, GMCL1, GMDS, GMEB1, GMFB, GNA12, GNAI1, GNAQ, GNAS, GNB1, GNB4, GNB5, GNG12, GNL3L, GNPDA2, GNPTAB, GNS, GOLGA1, GOLGA7, GOLGB1, GOLM1, GOLM2, GOLPH3, GOLPH3L, GOSR1,
GOSR2, GPAM, GPATCH11, GPATCH2, GPATCH2L, GPBP1, GPCPD1, GPD2, GPN3, GPR107, GPR137B, GPR137C, GPR156, GPR157, GPR176, GPR37, GPR63, GRAMD1A, GRB10, GRB2, GRHL2, GRIN2A, GRK3, GTPBP10, GTPBP2,
GUCY1A1, GUF1, GULP1, GXYLT1, H2AZ2, H3C2, H6PD, HABP4, HACD3, HAPSTR1, HAUS2, HAUS8, HBP1, HCCS, HCLS1, HDAC3, HDGF, HEATR5A, HECA, HECTD2, HEG1, HELZ, HELZ2, HERC1, HIC2,
HIF1A, HIF1AN, HIP1R, HIPK1, HIPK2, HIPK3, HK1, HK2, HMBOX1, HMGA1, HMGA2, HMGB1, HMGB3, HMGN4, HMOX1, HNRNPH2, HNRNPL, HNRNPU, HNRNPUL2-BSCL2, HOMER2, HOOK3, HOXB3, HOXD13, HP1BP3, HPS3,
HS2ST1, HSD17B7, HSPA8, HSPB6, HTD2, HTR2A, HTRA2, HYCC1, HYCC2, ICMT, IDH1, IDS, IFIT5, IFNAR1, IFNAR2, IFNGR1, IFRD2, IGF1R, IGF2BP1, IGFBP3, IGFBP5, IGFBP7, IGSF3, IKBIP, IKBKB,
IL17RD, IL1RAP, IL6ST, ING3, INHBA, INHBE, INIP, INO80D, INPP5F, INPPL1, INSIG2, INTS5, INTS6, IP6K1, IPCEF1, IPMK, IPO5, IPO7, IPO8, IPO9, IQCK, IQGAP1, IQGAP2, IQSEC1, IQSEC2,
IRF1, IRF4, IRF9, IRX3, ISCU, ITCH, ITFG1, ITGA2, ITGA4, ITGB1, ITGB8, ITM2C, ITPKB, ITPR2, ITPRID2, ITPRIP, ITPRIPL2, JADE1, JAK1, JAM3, JARID2, JCAD, JMY, JOSD1, JPT1,
JRK, JRKL, JUNB, KANK1, KANK2, KAT6A, KATNAL1, KAZN, KBTBD2, KBTBD8, KCMF1, KCNE4, KCNJ10, KCNJ8, KCNK1, KCTD12, KCTD9, KDELR2, KDM2A, KDM5A, KDM5B, KDM6B, KHDRBS1, KHNYN, KIAA0232,
KIAA0513, KIAA0930, KIAA1143, KIAA1191, KIF11, KIF13A, KIF14, KIF1A, KIF1B, KIF20A, KIF23, KIF3B, KIF3C, KIF5A, KIF5B, KIF5C, KIRREL1, KIT, KLC1, KLF10, KLF11, KLF3, KLF9, KLHDC10, KLHL12,
KLHL15, KLHL2, KLHL20, KLHL21, KLHL24, KLHL28, KLHL36, KLHL7, KLHL8, KMT2A, KMT2B, KMT2C, KMT2D, KMT2E, KMT5B, KPNA1, KPNA2, KPNA3, KPNA4, KRABD5, KRT10, KTI12, KTN1, L1CAM, L2HGDH,
LAGE3, LAMC1, LAMP1, LAMP2, LAMP3, LAMTOR1, LAMTOR5, LANCL2, LAPTM4A, LAPTM4B, LARP1, LARP1B, LARP4B, LASP1, LATS2, LBH, LBR, LCLAT1, LCOR, LCORL, LCP1, LDLR, LDLRAD3, LDLRAD4, LDLRAP1,
LEPROT, LEPROTL1, LHFPL2, LHFPL6, LHX4, LIF, LIMA1, LIMCH1, LIMD1, LIMK1, LIMS1, LIN28B, LIN7B, LIN7C, LINGO1, LIPT1, LITAF, LIX1L, LMAN1, LMBR1, LMNB1, LONP2, LONRF2, LPGAT1, LPIN1,
LPP, LPXN, LRATD2, LRCH1, LRIG1, LRP1, LRP2, LRP8, LRPAP1, LRRC20, LRRC57, LRRC58, LRRTM2, LSM11, LSM12, LSS, LTBP2, LTV1, LUC7L, LUC7L3, LUZP1, LXN, LYPD6, LYRM2, LYSMD1,
LYSMD3, LZIC, M6PR, MACF1, MACIR, MACROH2A2, MAF, MAF1, MAFG, MAGEF1, MAK16, MAL2, MAML2, MAN1A2, MAN1C1, MANBA, MAP1LC3B, MAP3K1, MAP3K12, MAP3K14, MAP3K2, MAP3K20, MAP3K3, MAP3K5, MAP3K7,
MAP3K9, MAP4K3, MAP7, MAP9, MAPK1, MAPK1IP1L, MAPK4, MAPK7, MAPK8, MAPK8IP2, MAPK9, MAPRE1, MAPRE2, MAPRE3, MARCHF6, MARCHF7, MARCHF8, MARCKS, MARK1, MARS1, MAST2, MASTL, MAT2A, MAT2B, MATCAP2,
MBD2, MBD5, MBNL1, MBNL2, MBNL3, MBP, MBTPS1, MBTPS2, MCC, MCF2L, MCFD2, MCL1, MCM3, MDFIC, MDM4, MEAK7, MECP2, MED12L, MED13, MED13L, MED17, MED23, MED7, MEF2D, MEGF9,
MEST, METAP1, METTL14, METTL4, MEX3C, MEX3D, MFAP3L, MFF, MFN1, MFN2, MFSD8, MGAT4A, MGRN1, MGST1, MICU3, MID1, MIDEAS, MIDN, MIER1, MIER2, MIER3, MIGA1, MIMS1, MINDY2, MINDY3,
MINK1, MIOS, MIS12, MKI67, MKLN1, MKNK2, MKRN1, MLLT1, MLLT10, MLLT11, MLLT6, MLXIP, MME, MMP2, MMP3, MMRN2, MN1, MOB1A, MOB1B, MOB3A, MORF4L1, MORF4L2, MOSMO, MOSPD2, MPDZ,
MPHOSPH8, MPZL2, MRE11, MRGBP, MRI1, MRPL17, MRPL19, MRPL24, MRPL43, MRPS10, MRPS16, MRPS25, MRTFB, MSANTD4, MSI2, MSL1, MSL2, MSMO1, MSTO1, MTCL2, MTDH, MTERF4, MTF1, MTFMT, MTHFD1L,
MTHFD2, MTMR12, MTMR2, MTMR3, MTMR9, MTPAP, MTPN, MTURN, MVK, MXI1, MYADM, MYCBP, MYCL, MYCN, MYL12A, MYLIP, MYNN, MYO19, MYO1E, MYO5A, MYO5C, MYO9A, MZT1, N4BP2, NAA30,
NAA40, NAA50, NABP1, NACC2, NAGK, NAMPT, NANOS1, NAP1L1, NAP1L5, NAPA, NAPEPLD, NAV2, NBEA, NBEAL1, NBEAL2, NBL1, NCAPD2, NCAPD3, NCEH1, NCK2, NCKAP1, NCKAP5, NCOA1, NCOA3, NCOA5,
NCOA7, NCR3LG1, NDEL1, NDRG4, NEBL, NECTIN4, NEDD4, NEDD4L, NEDD9, NEFH, NEK6, NEK8, NEMP1, NETO2, NEU3, NFAT5, NFATC2IP, NFE2L1, NFE2L2, NFIA, NFIB, NFIC, NHLRC3, NHS, NHSL3,
NIBAN1, NIBAN2, NID1, NIN, NIPA1, NIPAL1, NKIRAS1, NKIRAS2, NKTR, NKX3-1, NLK, NMD3, NOL4L, NOL9, NOM1, NOTCH2, NPAS2, NPAT, NPC1, NPEPL1, NPHP3, NPLOC4, NPM1, NPNT, NPTN,
NPTX1, NPY1R, NR2C1, NR2C2, NR3C1, NR4A2, NR4A3, NR5A2, NRARP, NRAS, NRBF2, NRBP1, NRIP1, NSD1, NSD2, NT5DC3, NT5E, NTM, NTN4, NUAK1, NUBP1, NUCB1, NUCKS1, NUDT3, NUFIP2,
NUP107, NUP160, NUP205, NUP210, NUP214, NUP43, NUP50, NUP58, NUP62, NUP98, NUS1, NUSAP1, NXF1, NXPE3, OAS2, OCIAD1, OCRL, OGA, OIP5, OLA1, OLIG1, ONECUT2, OPALIN, ORAI1, ORMDL3,
OSBP, OSBP2, OSBPL10, OSBPL11, OSBPL8, OSTM1, OTUD1, OTUD3, OTUD4, OTULIN, OTX1, OXA1L, OXR1, OXSR1, P2RX4, P4HA3, PABIR2, PABPC4L, PACS1, PAFAH1B1, PAFAH1B2, PAG1, PAICS, PAK6, PALLD,
PAM, PAN3, PANK1, PANK2, PANK3, PANX1, PAPOLA, PAPOLG, PAQR5, PARD6B, PARP12, PARP14, PATL1, PAWR, PAX6, PBK, PBRM1, PBX3, PBXIP1, PCBP2, PCDHA1, PCDHA10, PCDHA11, PCDHA12, PCDHA13,
PCDHA2, PCDHA3, PCDHA4, PCDHA5, PCDHA6, PCDHA7, PCDHA8, PCDHA9, PCDHAC1, PCDHAC2, PCID2, PCMTD1, PCNP, PCNX1, PDCD10, PDCD1LG2, PDCD6-AHRR, PDE3B, PDE4A, PDE4DIP, PDE7A, PDF, PDGFB, PDGFC, PDGFRA,
PDHX, PDIA3, PDK3, PDK4, PDLIM5, PDPK1, PDPN, PDPR, PDRG1, PDS5A, PDZD11, PDZD8, PEAK1, PECAM1, PEG10, PELI1, PELO, PERP, PEX19, PEX5, PEX5L, PFKFB3, PFKP, PFN2, PGAP1,
PGM2L1, PGP, PHACTR2, PHACTR4, PHAF1, PHC3, PHF1, PHF23, PHF6, PHIP, PHLDB2, PHLPP2, PHTF2, PHYHIPL, PIAS2, PIGK, PIGM, PIGO, PIGY, PIK3C2A, PIK3R1, PIKFYVE, PIP4K2A, PIP4K2C, PITPNA,
PITX1, PKD1, PKD2, PKIA, PKMYT1, PKN2, PKNOX1, PLAG1, PLAGL2, PLAU, PLCB1, PLCXD3, PLEKHA1, PLEKHA3, PLEKHA8, PLEKHB1, PLEKHB2, PLEKHO2, PLK3, PLPP1, PLPP3, PLS1, PLSCR3, PLSCR4, PLXDC2,
PLXNA1, PLXNA2, PLXND1, PMAIP1, PMP22, PNKD, PNMA8A, PNP, PNPLA4, POC1B-GALNT4, POFUT1, POGLUT3, POLD3, POLE3, POLQ, POLR2F, POLR3G, POLR3K, POMT2, PON2, POPDC1, POU2AF1, POU2F1, POU3F2, PPARA,
PPARD, PPIB, PPM1A, PPM1G, PPM1L, PPP1CB, PPP1CC, PPP1R12A, PPP1R12B, PPP1R15B, PPP1R21, PPP1R26, PPP1R3B, PPP1R9A, PPP2CA, PPP2R2A, PPP2R3A, PPP3CA, PPP3CB, PPP3R1, PPP4R1, PPP4R2, PPP4R3B, PPP6C, PPP6R1,
PPP6R2, PPP6R3, PPT1, PRCC, PRCP, PRDM2, PREX1, PREX2, PRICKLE2, PRKAA1, PRKAB2, PRKACA, PRKACB, PRKAG2, PRKAR1A, PRKAR2A, PRKAR2B, PRKCH, PRKD3, PRKDC, PRKX, PRLR, PRMT2IP, PRNP, PROSER3,
PROX1, PRP4K, PRPF4, PRPF40A, PRR14L, PRR15, PRRG1, PRRG4, PRRT3, PRRX1, PRXL2A, PRXL2C, PSAT1, PSD, PSD3, PSME3, PSME3IP1, PSMG2, PTAR1, PTBP1, PTBP3, PTEN, PTGER4, PTGES3, PTGFRN,
PTK2, PTK2B, PTP4A1, PTP4A2, PTPDC1, PTPN1, PTPN12, PTPN2, PTPN3, PTPN4, PTPRB, PTPRD, PTPRF, PTPRN2, PTPRT, PUDP, PUM2, PURA, PURB, PVR, PXDN, PXK, PXYLP1, PYURF, QKI,
QNG1, QSOX2, R3HDM1, RAB10, RAB11A, RAB11FIP1, RAB11FIP4, RAB11FIP5, RAB12, RAB18, RAB1A, RAB21, RAB22A, RAB23, RAB31, RAB35, RAB3B, RAB4A, RAB5B, RAB5C, RAB8B, RABEP1, RABGAP1, RACGAP1, RAD1,
RAD17, RAD21, RAD23B, RAD51AP1, RAF1, RAI14, RALA, RAMAC, RAN, RANBP2, RAP1B, RAP2A, RAP2B, RAP2C, RAPGEF1, RAPGEF2, RAPGEF5, RAPGEFL1, RAPH1, RASA1, RASA2, RASD1, RASGEF1A, RASGRF2, RASL11B,
RASSF5, RB1, RB1CC1, RBBP7, RBBP9, RBFOX2, RBL1, RBL2, RBM12, RBM12B, RBM15B, RBM20, RBM24, RBM34, RBM38, RBMS1, RBPMS, RBSN, RC3H1, RC3H2, RCAN3, RCCD1, RCE1, RCOR1, RDX,
RECK, REEP3, REEP5, RELL1, RERE, REST, RETREG1, RETREG3, REV3L, REXO1, RFC3, RFFL, RFK, RGL1, RGMB, RGS2, RGS4, RGS5, RHEBL1, RHOA, RHOC, RHOF, RHOT1, RICTOR, RIMS1,
RIT1, RLIM, RMDN3, RMND1, RMND5A, RNASE4, RNASEH2B, RNASEL, RND3, RNF128, RNF13, RNF141, RNF145, RNF149, RNF150, RNF19A, RNF215, RNF216, RNF217, RNF24, RNF34, RNF38, RNF4, RNF6, RNH1,
RNMT, RNPC3, RNPS1, ROCK2, RORA, RORC, RP2, RPA2, RPIA, RPL15, RPL17-C18orf32, RPL22, RPL27A, RPL37A, RPN1, RPP14, RPS10-NUDT3, RPS6KA2, RPS6KA3, RPS6KA4, RPS6KA5, RRAGD, RRAS2, RRM2, RRN3,
RRP15, RSBN1, RSF1, RSL1D1, RSL24D1, RSRC2, RSRP1, RSU1, RTCA, RTF2, RTN2, RUFY1, RUFY2, RUNDC1, RUNX1, RUNX3, RYBP, S100A11, S100A16, S100A4, S1PR1, S1PR3, SACS, SAFB2, SALL1,
SAMD10, SAMD12, SAMD8, SAMD9L, SAMTOR, SAP30BP, SAR1A, SAR1B, SARAF, SASH1, SASH3, SATB2, SCAF8, SCAMP1, SCAMP2, SCAMP5, SCARA5, SCARB2, SCCPDH, SCD, SCML1, SCML2, SCYL2, SDC1, SDC2,
SDCBP, SDE2, SDHAF2, SEC11A, SEC14L1, SEC16A, SEC22C, SEC23A, SEC23IP, SEC62, SELENOI, SEMA4B, SEMA4C, SEMA6A, SEMA7A, SENP1, SENP5, SEPTIN11, SEPTIN2, SEPTIN7, SEPTIN8, SEPTIN9, SERBP1, SERINC1, SERP1,
SERPINE1, SERPING1, SERTAD2, SERTM1, SESN2, SESN3, SET, SETD2, SETD5, SETD7, SF3A1, SFMBT1, SFRP1, SFT2D2, SFXN2, SFXN5, SGK3, SGMS1, SGMS2, SGPL1, SGTB, SH2B3, SH3BGRL2, SH3BP4, SH3BP5,
SH3D19, SH3GL3, SH3GLB1, SH3PXD2A, SH3RF1, SHANK2, SHCBP1, SHE, SHMT2, SHOC2, SHPK, SHTN1, SIK1, SIK2, SIK3, SIKE1, SIN3B, SIRPA, SIRT3, SKI, SKIDA1, SKIL, SLAIN2, SLC10A7, SLC11A2,
SLC12A2, SLC12A7, SLC16A6, SLC16A9, SLC17A5, SLC17A7, SLC22A23, SLC23A2, SLC24A3, SLC25A13, SLC25A27, SLC25A36, SLC25A43, SLC25A44, SLC29A2, SLC2A13, SLC2A3, SLC2A4, SLC2A4RG, SLC30A1, SLC30A10, SLC30A7, SLC31A1, SLC33A1, SLC35A5,
SLC35F1, SLC35F5, SLC36A1, SLC38A1, SLC38A2, SLC39A10, SLC39A14, SLC39A6, SLC39A9, SLC40A1, SLC41A1, SLC43A3, SLC45A4, SLC46A3, SLC48A1, SLC4A7, SLC50A1, SLC5A3, SLC60A2, SLC67A2, SLC6A8, SLC71A1, SLC7A11, SLC7A2, SLC7A5,
SLC7A6, SLC8A1, SLC9A2, SLC9A6, SLC9D1, SLF2, SLITRK5, SLK, SLMAP, SLTM, SMAD2, SMAD3, SMAD4, SMAD5, SMAD6, SMAD7, SMARCA2, SMARCA5, SMARCC1, SMARCD2, SMC1A, SMG1, SMG7, SMIM13, SMIM14,
SMOC1, SMOC2, SMURF1, SMURF2, SNAP23, SNAPC3, SNRK, SNRNP48, SNRPD1, SNRPN, SNTB2, SNX11, SNX12, SNX16, SNX17, SNX25, SNX27, SNX30, SNX8, SNX9, SOBP, SOCS4, SOCS6, SOCS7, SOD2,
SORL1, SORT1, SOS1, SOWAHC, SOX12, SOX4, SOX7, SP4, SPAG9, SPARC, SPART, SPATA7, SPATS2, SPECC1L, SPIN4, SPOPL, SPRED1, SPRING1, SPRY4, SPTAN1, SPTBN1, SPTLC1, SPTLC2, SPTY2D1, SQSTM1,
SRCIN1, SRD5A1, SREBF1, SREK1, SREK1IP1, SRFBP1, SRGAP1, SRI, SRPK1, SRPK2, SRSF1, SRSF10, SRSF11, SRSF12, SRSF2, SRSF6, SRXN1, SS18L1, SSH1, SSH2, SSR1, SSR2, SSU72, SSX2IP, ST3GAL1,
ST3GAL2, ST6GAL1, ST6GALNAC3, STAM2, STARD10, STARD3NL, STARD4, STAT1, STAT3, STC1, STC2, STK10, STK11, STK17B, STK24, STK35, STK38, STMN1, STOM, STRADB, STRIP1, STRIP2, STRN, STRN3, STX16,
STX16-NPEPL1, STX6, STXBP5, STYX, SUCO, SUDS3, SUGP2, SULF2, SUMF1, SURF4, SUSD6, SV2A, SVIL, SWI5, SYAP1, SYBU, SYK, SYNCRIP, SYNE2, SYNGR3, SYNJ2BP, SYNM, SYNPO2, SYT16, SYT17,
TACC1, TADA2B, TAF4B, TAF5L, TAF6, TAF7, TAGAP, TAL1, TANC1, TANC2, TANK, TAOK1, TAOK2, TAOK3, TARBP1, TATDN2, TAX1BP1, TBC1D15, TBC1D17, TBC1D2, TBC1D20, TBC1D24, TBC1D32, TBC1D8, TBC1D9,
TBCEL, TBL1X, TBL1XR1, TBX19, TBX3, TCF12, TCF3, TCF4, TCF7L1, TCF7L2, TEAD1, TEDC2, TEK, TENT5A, TENT5B, TENT5C, TERF2IP, TES, TET1, TET2, TET3, TFAM, TFPI, TFPI2, TGFB1I1,
TGFBI, TGFBR1, TGFBR2, TGFBR3, TGFBRAP1, TGIF2, TGOLN2, THAP1, THAP2, THBD, THEM4, THRA, THRB, THSD4, THUMPD1, TIA1, TIGAR, TIMM10, TIMM10B, TIMM17A, TIMMDC1, TIMP2, TIMP3, TIPARP, TIPRL,
TJP1, TLCD3A, TLCD4, TLE1, TLE4, TLN2, TM2D2, TMBIM6, TMCC1, TMCC3, TMED5, TMED8, TMEM100, TMEM106B, TMEM123, TMEM127, TMEM131L, TMEM138, TMEM167A, TMEM168, TMEM18, TMEM183A, TMEM185B, TMEM192, TMEM200C,
TMEM242, TMEM243, TMEM245, TMEM25, TMEM255A, TMEM256-PLSCR3, TMEM267, TMEM50B, TMEM64, TMEM68, TMEM70, TMEM9B, TMF1, TMOD2, TMPO, TMT1A, TMX3, TNFAIP1, TNFAIP3, TNFRSF10B, TNFRSF10D, TNFRSF1B, TNFRSF21, TNFSF11, TNKS2,
TNPO1, TNRC6A, TNRC6B, TNRC6C, TNS1, TNS3, TOLLIP, TOMM20, TOPORS, TP53, TP53INP1, TPM1, TPM3, TPM4, TPRG1L, TRAM1, TRAM2, TRAPPC10, TRAPPC14, TRAPPC3, TRIB3, TRIM13, TRIM22, TRIM3, TRIM33,
TRIM36, TRIM37, TRIM71, TRIM8, TRIOBP, TRIP10, TRIP11, TRNP1, TRPM7, TRPS1, TRRAP, TSC1, TSC22D1, TSC22D2, TSC22D3, TSG101, TSHZ3, TSKU, TSLIG2, TSPAN12, TSPAN13, TSPAN14, TSPAN9, TSPYL1, TSR1,
TTC9, TTL, TTLL5, TTPAL, TUSC2, TVP23B, TVP23C, TWF1, TXLNA, TXN, TXNDC12, TXNDC5, TXNIP, U2SURP, UBA3, UBA52, UBC, UBE2B, UBE2D1, UBE2D3, UBE2E2, UBE2Q2, UBE2V2, UBE2W, UBE2Z,
UBE3A, UBE3C, UBE4A, UBL4A, UBN2, UBQLN1, UBQLN4, UBR1, UBR3, UBR5, UBTF, UBXN2A, UBXN4, UBXN7, UEVLD, UGCG, UGDH, UGP2, UHMK1, UHRF2, ULK1, UNC93B1, UNG, UNK, UNKL,
UPF3B, URGCP, URI1, USF3, USP12, USP16, USP21, USP24, USP25, USP28, USP3, USP30, USP31, USP32, USP33, USP34, USP42, USP46, USP54, UTP11, UTP23, UTRN, VANGL1, VASH1, VAV3,
VCL, VCPKMT, VDAC1, VEGFA, VEZF1, VGLL3, VHL, VKORC1L1, VLDLR, VMA12, VMA21, VPS13A, VPS13C, VPS13D, VPS26A, VPS29, VRK1, VTA1, WAC, WASF2, WASF3, WDFY2, WDFY3, WDR1, WDR26,
WDR33, WDR36, WDR37, WDR43, WDR82, WEE1, WFS1, WIPF2, WIZ, WNK1, WNK3, WNT5A, WWC2, WWP2, XBP1, XIAP, XPNPEP3, XRCC2, XRCC6, XRN1, XRRA1, YAF2, YAP1, YES1, YME1L1,
YOD1, YPEL2, YTHDC1, YTHDF1, YTHDF3, YWHAB, YWHAQ, YWHAZ, YY1, ZBTB14, ZBTB18, ZBTB20, ZBTB24, ZBTB33, ZBTB34, ZBTB37, ZBTB4, ZBTB41, ZBTB43, ZBTB47, ZBTB5, ZBTB7A, ZBTB8A, ZC3H12C, ZC3H14,
ZC3H6, ZC3H7B, ZCCHC14, ZCCHC2, ZDHHC1, ZDHHC17, ZDHHC20, ZDHHC21, ZDHHC9, ZFAND3, ZFHX3, ZFHX4, ZFP1, ZFP36L1, ZFP36L2, ZFP82, ZFP91, ZFPM2, ZFYVE16, ZFYVE21, ZFYVE26, ZFYVE9, ZHX2, ZIC5, ZKSCAN5,
ZKSCAN8, ZMIZ1, ZMPSTE24, ZMYND11, ZMYND8, ZNF106, ZNF107, ZNF12, ZNF134, ZNF148, ZNF180, ZNF2, ZNF200, ZNF202, ZNF207, ZNF217, ZNF236, ZNF239, ZNF260, ZNF264, ZNF280B, ZNF282, ZNF292, ZNF3, ZNF318,
ZNF320, ZNF337, ZNF354B, ZNF367, ZNF383, ZNF385A, ZNF398, ZNF417, ZNF444, ZNF445, ZNF468, ZNF473, ZNF483, ZNF484, ZNF496, ZNF503, ZNF512B, ZNF516, ZNF554, ZNF566, ZNF587, ZNF597, ZNF614, ZNF621, ZNF624,
ZNF625, ZNF627, ZNF638, ZNF652, ZNF680, ZNF681, ZNF695, ZNF697, ZNF70, ZNF704, ZNF714, ZNF717, ZNF724, ZNF738, ZNF770, ZNF776, ZNF789, ZNF791, ZNF800, ZNF805, ZNF823, ZNF827, ZNFX1, ZNRF2, ZRANB1,
ZSCAN25, ZWINT, ZXDA, ZXDB, ZYG11B, ZZZ3
